Organism: Gallus gallus
Source: Gene Ontology annotations
Aspect: biological process
Evidence codes: IEA electronic annotation; ISS sequence or structural similarity

Genes annotated directly (2):
- PQLC2 (PQ loop repeat containing 2): involved in, IEA; ISS
- SLC7A1 (solute carrier family 7 member 1): involved in, IEA

GO term: lysine transport
The directed movement of lysine, 2,6-diaminohexanoic acid, into, out of or within a cell, or between cells, by means of some agent such as a transporter or pore.
Identifier: GO:0015819
Parent terms: is a basic amino acid transport; is a L-lysine transport
